ZNF688 (zinc finger protein 688)
Homo sapiens, ChEA3 tissue library, muscle

Content: genes co-expressed with the factor in samples of this tissue

Co-expressed genes (300):
SLC60A2P1, MMAB, DCD, RP11-354K4.1, RP5-994D16.11, SCYL3, UBXN6, ARHGEF26, RP11-484L7.1, SPATA4, RP1-190J20.2, RPS23P8, PLD5, RPS6P7, RP11-113I24.1, CCNI2, AP000619.5, SPATA17, HTATSF1P1, RP11-24B13.2, Z97634.3, AC006509.7, HNRNPA1P40, EYA1, KATNBL1P1,
MYADML, RP11-290O12.1, RP11-179A10.2, RP13-93L13.2, RIT1, RPS20P35, RHD, RP11-563H6.1, RPS20P2, MTND2P7, RP11-324H7.1, RP11-358L22.2, RP11-390K5.1, RP11-107P7.2, VSX2, MIXL1, RGS16, AC016700.6, RP11-567B20.2, SHH, MSR1, ZNF333, LYPD4, RP5-928E24.4, GARIN2,
RP11-694O4.1, RP11-344L13.1, CRB1, RAX, SRGAP1, MTND6P10, SOX2, VN1R36P, RBM22P2, SIX3, CAPN12, DAPL1, CSAG1, RP11-483E23.3, RPL39P3, RP11-154D6.2, CH507-152C13.3, CTD-2062F14.2, MTND1P23, RGS12, RP11-761N21.2, RP11-1217F2.18, CTC-575D19.1, ZNHIT1, AL031601.5,
RPL41P2, RP11-123C21.2, AC005255.3, VN1R31P, TBR1, RP11-628J14.1, RP11-691N7.6, ZNF397, RP11-328L11.1, PCDHA1, AC005752.10, EEF1A1P31, MTND6P13, CTD-2224J9.4, NEUROD1, AC012497.2, GAGE12H, FABP5P4, RP3-499B10.3, RP6-166C19.22, AC073055.2, RP11-1217F2.17, LCMT2, ATOH7, CSAG3,
NF1P3, OR52J1P, CRABP1, PAX6, SPACA1, RP11-404E12.1, CTD-2272G21.1, RP11-93O17.2, CMB9-22P13.1, BLOC1S3, GPM6A, OPRPN, RPSAP48, ANKRD13D, MTND2P6, OR5M12P, CELF4, RPS29P24, OR4U1P, NANOGNBP1, OR4A3P, DPP6, RAB28P1, HNRNPDP2, VN1R17P,
RP11-955H22.4, GCNT4, ZNF462, AC026271.5, OR7E41P, OR6C71P, MTND5P21, RP11-185J20.2, POU4F2, PRRG3, RP11-331O9.2, RFC3P1, STPG1, BEX3, OR5T3, MT-CYB, AC009313.2, PLSCR5, APOBEC3D, EXPH5, RP3-468B3.4, HES5, B3GAT2, LYRM1, TYR,
RP11-118H4.3, CTB-186H2.2, CCDC74BP1, OR6C74, OR8V1P, RIC8B, OR4G11P, CU104787.1, HDHD3, OTX2, BEX1, APOOP1, H4C15, KAT7, OR6C75, BTN3A2, RP11-864N7.1, RP4-724P12.2, PRRT2, TMEM144, CPEB1, EI24, RPL21P9, FGF19, MAGEA3,
RP11-101B14.1, AGGF1P5, OR4K12P, RP11-5K16.3, FSCN3, SLC3A1, SLC26A4, GCM1, RP11-298E10.1, PAX5, CTRL, GALP, PCDHB1, PCDHA5, OR5A1, AC140725.8, RP3-416J7.1, CD37, RP11-617J18.1, RPS27P18, FGF8, GDPGP1, STK31, AP000568.2, MSRB2,
YWHAZP8, AP000949.1, CTD-2521M24.4, XXBAC-BPGBPG34I8.2, LIPH, HMGB3P19, TOMM6, RP11-1113C11.2, AC005178.1, RP11-506B6.5, AMER3, RP11-180I4.1, LLPHP1, OR4K2, CNNM2, PTAFR, RP11-603B24.6, NDUFS6, RP11-419N10.6, ANKS1B, RP11-814E24.1, MTCO3P4, FABP7, ANK3, MAGEA12,
RP11-115A15.4, TCEAL5, H4C3, AC073143.1, BCL11A, PPM1K, SLC24A2, NDUFAF8, LDLRAD2, RP11-536C10.21, OR6C72P, CTD-3020H12.3, RP11-649E7.8, FEZF1, IFITM3, CMTM7, TTR, RP1-69B13.2, SPRR1B, NEUROD2, MC4R, OR4C16, RHOXF2B, HMGB3P5, OR4K6P,
MTND6P17, FAHD2CP, TAGLN3, FAM107A, H3P36, NEUROG1, BIRC7, OR4K15, ATP5F1EP1, MARCKSL1P2, OR4A44P, POLR3GP2, HS3ST1, RP11-296C13.1, ARID5B, SAG, ZC3H8, SLC5A2, OR7E28P, OR5F1, RP11-473P24.2, OR8A3P, MTND6P25, RP11-274E7.1, C1orf174,
PAQR8, HMGN1P14, NCBP2AS2, NKAIN4, RP11-38O23.4, BMPR1B, OR5M14P, GJD2, BMS1P19, CYP2C44, RPS29, ZNF285, RP11-814M22.2, OR4F5, CTD-2345H1.1, GEMIN6, RP4-614C10.4, RPL13AP5, BAP1, TMBIM4, DMAC2, MTND6P8, OR2AH1P, RP11-408E5.4, OR4K16P
